Organism: Homo sapiens
Source: KEA3, PhosphoSitePlus 2021 library
Content: substrates from PhosphoSitePlus

Substrates (4):
DNPEP, GATA1, PAK5, TCF3

Kinase: PAK5 (p21 (RAC1) activated kinase 5)
